# reproduction (GO:0000003)

Organism: Homo sapiens
Source: miEAA, GO Annotations indirect mature

microRNAs (31):
hsa-miR-1292-3p, hsa-miR-6849-3p, hsa-miR-6512-3p, hsa-miR-4793-3p, hsa-miR-939-3p, hsa-miR-2467-5p, hsa-miR-656-3p, hsa-miR-19b-3p, hsa-miR-337-3p, hsa-miR-4252, hsa-miR-4649-5p, hsa-miR-4316, hsa-miR-6729-5p, hsa-miR-5586-3p, hsa-miR-6884-5p, hsa-miR-7703, hsa-miR-508-5p, hsa-miR-215-5p, hsa-miR-4486, hsa-miR-661, hsa-miR-766-3p, hsa-miR-6720-5p, hsa-miR-19a-3p, hsa-miR-192-5p, hsa-miR-485-5p,
hsa-miR-3121-3p, hsa-miR-6504-3p, hsa-miR-3188, hsa-miR-4537, hsa-miR-3975, hsa-miR-30c-5p
